Tumor endothelial cell, Kidney, Renal Cell Carcinoma
Mus musculus, CellMarker 2.0

Cell Ontology: CL:0000115
Papers: Suprabasin as a novel tumor endothelial cell marker. Cancer science 2014 (PMID 25283635)
Tissue: Kidney
Condition: Renal Cell Carcinoma

Marker genes (1):
- Sbsn (suprabasin): experiment (PMID 25283635)
